Organism: Homo sapiens
Source: Enrichr library GWAS Catalog 2025
Set type: genes mapped to variants associated with a trait
Resource: https://www.ebi.ac.uk/gwas

Genes (119):
- ABCA1 (ATP binding cassette subfamily A member 1)
- ACAA2 (acetyl-CoA acyltransferase 2)
- AFF1 (ALF transcription elongation factor 1)
- ANGPTL4 (angiopoietin like 4)
- AQP9 (aquaporin 9)
- ARID1A (AT-rich interaction domain 1A)
- ASB3 (ankyrin repeat and SOCS box containing 3)
- BCL3 (BCL3 transcription coactivator)
- BMAL1 (basic helix-loop-helix ARNT like 1)
- BUD13 (BUD13 spliceosome associated protein)
- CAPN3 (calpain 3)
- CCND3 (cyclin D3)
- CD36 (CD36 molecule (CD36 blood group))
- CDH16 (cadherin 16)
- CEACAM16 (CEA cell adhesion molecule 16, tectorial membrane component)
- CELSR2 (cadherin EGF LAG seven-pass G-type receptor 2)
- CETP (cholesteryl ester transfer protein)
- CFAP97D1 (CFAP97 domain containing 1)
- CMIP (c-Maf inducing protein)
- COBLL1 (cordon-bleu WH2 repeat protein like 1)
- CPS1 (carbamoyl-phosphate synthase 1)
- CTDSPL2 (CTD small phosphatase like 2)
- CYP26A1 (cytochrome P450 family 26 subfamily A member 1)
- DAGLB (diacylglycerol lipase beta)
- DNAJC22 (DnaJ heat shock protein family (Hsp40) member C22)
- DOCK7 (dedicator of cytokinesis 7)
- DPEP2 (dipeptidase 2)
- DPEP3 (dipeptidase 3)
- DR1 (down-regulator of transcription 1)
- EBF1 (EBF transcription factor 1)
- EGR2 (early growth response 2)
- ETV5 (ETS variant transcription factor 5)
- FADS2 (fatty acid desaturase 2)
- FOLH1 (folate hydrolase 1)
- FPR3 (formyl peptide receptor 3)
- FSTL4 (follistatin like 4)
- FTO (FTO alpha-ketoglutarate dependent dioxygenase)
- GALNT2 (polypeptide N-acetylgalactosaminyltransferase 2)
- GPAM (glycerol-3-phosphate acyltransferase, mitochondrial)
- GPIHBP1 (glycosylphosphatidylinositol anchored high density lipoprotein binding protein 1)
- GPR75-ASB3 (GPR75-ASB3 readthrough)
- GRB14 (growth factor receptor bound protein 14)
- GSTA2 (glutathione S-transferase alpha 2)
- H3C1 (H3 clustered histone 1)
- H4C1 (H4 clustered histone 1)
- HAS2 (hyaluronan synthase 2)
- HERPUD1 (homocysteine inducible ER protein with ubiquitin like domain 1)
- HEYL (hes related family bHLH transcription factor with YRPW motif like)
- HNF1A (HNF1 homeobox A)
- HNF4A (hepatocyte nuclear factor 4 alpha)
- HSPA4 (heat shock protein family A (Hsp70) member 4)
- ILRUN (inflammation and lipid regulator with UBA-like and NBR1-like domains)
- INHBC (inhibin subunit beta C)
- INSR (insulin receptor)
- KLF14 (KLF transcription factor 14)
- KPNB1 (karyopherin subunit beta 1)
- LACTB (lactamase beta)
- LDLR (low density lipoprotein receptor)
- LEKR1 (leucine, glutamate and lysine rich 1)
- LILRA3 (leukocyte immunoglobulin like receptor A3)
- LIPC (lipase C, hepatic type)
- LIPG (lipase G, endothelial type)
- LPA (lipoprotein(a))
- LPL (lipoprotein lipase)
- MACROD1 (mono-ADP ribosylhydrolase 1)
- MAFF (MAF bZIP transcription factor F)
- MARCHF8 (membrane associated ring-CH-type finger 8)
- MC4R (melanocortin 4 receptor)
- MLXIPL (MLX interacting protein like)
- MMP24 (matrix metallopeptidase 24)
- MPP3 (MAGUK p55 scaffold protein 3)
- MSL2 (MSL complex subunit 2)
- MTARC1 (mitochondrial amidoxime reducing component 1)
- MYBPC3 (myosin binding protein C3)
- MYOF (myoferlin)
- NRBF2 (nuclear receptor binding factor 2)
- OR4A5 (olfactory receptor family 4 subfamily A member 5)
- OR4C6 (olfactory receptor family 4 subfamily C member 6)
- OR5D13 (olfactory receptor family 5 subfamily D member 13)
- PABPC4 (poly(A) binding protein cytoplasmic 4)
- PCCB (propionyl-CoA carboxylase subunit beta)
- PCIF1 (phosphorylated CTD interacting factor 1)
- PDE3A (phosphodiesterase 3A)
- PEPD (peptidase D)
- PGS1 (phosphatidylglycerophosphate synthase 1)
- PLG (plasminogen)
- PLTP (phospholipid transfer protein)
- PMAIP1 (phorbol-12-myristate-13-acetate-induced protein 1)
- PROCR (protein C receptor)
- PTTG1IP (PTTG1 interacting protein)
- R3HDM2 (R3H domain containing 2)
- RBM5 (RNA binding motif protein 5)
- RSPO3 (R-spondin 3)
- SBNO1 (strawberry notch homolog 1)
- SCARB1 (scavenger receptor class B member 1)
- SEMA3C (semaphorin 3C)
- SH2B3 (SH2B adaptor protein 3)
- SLC39A8 (solute carrier family 39 member 8)
- SMARCA4 (SWI/SNF related BAF chromatin remodeling complex subunit ATPase 4)
- SNTB1 (syntrophin beta 1)
- SNX13 (sorting nexin 13)
- SPATS2 (spermatogenesis associated serine rich 2)
- ST3GAL4 (ST3 beta-galactoside alpha-2,3-sialyltransferase 4)
- STARD3 (StAR related lipid transfer domain containing 3)
- TECTB (tectorin beta)
- TMEM175 (transmembrane protein 175)
- TP53BP1 (tumor protein p53 binding protein 1)
- TPM1 (tropomyosin 1)
- TRIB1 (tribbles pseudokinase 1)
- TRIM2 (tripartite motif containing 2)
- TRPS1 (transcriptional repressor GATA binding 1)
- TTC39B (tetratricopeptide repeat domain 39B)
- UBC (ubiquitin C)
- UBE2L3 (ubiquitin conjugating enzyme E2 L3)
- UBE3B (ubiquitin protein ligase E3B)
- VEGFA (vascular endothelial growth factor A)
- ZBTB42 (zinc finger and BTB domain containing 42)
- ZFP41 (ZFP41 zinc finger protein)
- ZNF648 (zinc finger protein 648)

Set: HDL LEVELS X ALCOHOL CONSUMPTION (DRINKERS VS NON-DRINKERS) INTERACTION (2DF)
